# animal organ morphogenesis

Organism: Mus musculus
Source: miEAA, miRPathDB GO Biological process mature

microRNAs (4):
mmu-miR-133b-3p mmu-miR-135a-5p mmu-miR-135b-5p mmu-miR-1949
